GO0006906 vesicle fusion
Mus musculus, miEAA, miRWalk GO mature

microRNAs (12):
mmu-let-7b-5p, mmu-miR-190a-5p, mmu-miR-297a-5p, mmu-miR-29a-3p, mmu-miR-29b-3p, mmu-miR-29c-3p, mmu-miR-324-3p, mmu-miR-451a, mmu-miR-541-5p, mmu-miR-758-3p, mmu-miR-7b-5p, mmu-miR-9-5p
